EFCAB6 (Homo sapiens): relations recorded in curated interaction databases

EFCAB6 interacts with AR (BioGRID/HPRD) [PMID 12612053]; GOLGA2 (IntAct/BioGRID) [PMID 32296183]; HDAC1 (BioGRID/HPRD) [PMID 12612053]; PARK7 (BioGRID/HPRD) [PMID 12612053]; SIN3A (BioGRID/HPRD) [PMID 12612053]; TRIM23 (BioGRID) [PMID 35844135].
EFCAB6 is in a complex with AR (CORUM) [PMID 12612053]; PARK7 (CORUM) [PMID 12612053].